Organism: Homo sapiens
Source: miEAA, miRPathDB WikiPathways mature

microRNAs (43):
- hsa-miR-371b-3p
- hsa-miR-582-5p
- hsa-miR-223-3p
- hsa-miR-550a-3p
- hsa-miR-433-3p
- hsa-let-7a-5p
- hsa-miR-6841-5p
- hsa-miR-6789-3p
- hsa-miR-451a
- hsa-miR-196a-5p
- hsa-miR-139-5p
- hsa-miR-494-3p
- hsa-miR-33b-5p
- hsa-miR-21-5p
- hsa-miR-410-5p
- hsa-miR-133b
- hsa-miR-4675
- hsa-miR-574-3p
- hsa-miR-584-5p
- hsa-miR-7844-5p
- hsa-miR-200c-3p
- hsa-miR-181b-5p
- hsa-miR-3936
- hsa-miR-499a-3p
- hsa-miR-6755-5p
- hsa-miR-138-5p
- hsa-miR-206
- hsa-miR-92a-1-5p
- hsa-miR-214-3p
- hsa-miR-196b-5p
- hsa-miR-224-5p
- hsa-miR-6834-5p
- hsa-miR-382-5p
- hsa-miR-668-3p
- hsa-miR-148a-3p
- hsa-miR-9-3p
- hsa-miR-200b-3p
- hsa-miR-182-5p
- hsa-miR-4741
- hsa-miR-376c-3p
- hsa-miR-135a-5p
- hsa-miR-125a-5p
- hsa-miR-9-5p

microRNA set: Prion disease pathway
